PMC6491485-41467 2019 9913 MOESM4 ESM.xlsx-DEGsFig 5A-Comparison SS-BAL AM Vs LPS-BAL AM IRF6
Homo sapiens, Enrichr library Rummagene transcription factors

Study: PMC6491485
Set type: gene sets mined from supplementary tables of open-access papers
Resource: https://rummagene.com/

Genes (66):
CCL8 CCL4 NFKB2 ZBTB16 POU2F2 JAK3 SLAMF1 TAP1 IL12B IL7 BCL3 CSF1 CXCR2 CCL4L2 CXCL3 TNFSF15 GZMH TNFAIP6 CTSG CXCL1 EBI3 CXCL2 TNFSF8 SLAMF7 ICAM1
BATF3 IKBKE IL1RN NFKB1 FAS CCL4L1 CCL18 CD80 CD48 CCL22 CCL20 CCL2 C3 GBP1 LTB4R GBP3 CCR5 CD40 CCL3L3 CCL3 STAT4 CCL3L1 NFKBIA IL18R1 PAX5
CXCL10 CCL15 TNFRSF4 TLR2 RELB KCNJ2 CD6 CMKLR1 GZMB SIGIRR CCL23 CXCL11 CLEC4E TNFAIP3 GBP2 CFB
